GO term: positive regulation of collagen fibril organization
Species: Gallus gallus
Database: Gene Ontology annotations
Description: Any process that activates or increases the frequency, rate or extent of collagen fibril organization.
Identifier: GO:1904028
Synonyms: positive regulation of collagen fibril organisation; positive regulation of fibrillar collagen organization; up regulation of collagen fibril organisation; up regulation of collagen fibril organization; up regulation of fibrillar collagen organization; up-regulation of collagen fibril organisation
Parent terms: is a positive regulation of extracellular matrix organization; is a regulation of collagen fibril organization
Regulates: positively regulates collagen fibril organization
Aspect: biological process
Evidence codes: IEA electronic annotation

Genes annotated directly (2):
- COLGALT1 (collagen beta(1-O)galactosyltransferase 1): involved in, IEA
- RB1 (RB transcriptional corepressor 1): involved in, IEA
